metal resistance: increased (copper(0))
Candida albicans SC5314, Candida Genome Database phenotype annotations

Parent terms: is a metal resistance: increased

Genes whose perturbation gives this phenotype (2):
- ALS1 (adhesin factor ALS1): null, homozygous diploid, classical genetics, biofilms are resistant to metallic copper surface PMID:27189057
- ALS3 (adhesin ALS3): null, homozygous diploid, classical genetics, biofilms are resistant to metallic copper surface PMID:27189057
